Disease: Recurrent Head and Neck Squamous Cell Carcinoma
Species: Homo sapiens
Database: DisGeNET, all sources
UMLS: C4524839
Class: Neoplastic Process

Score below 0.1, mostly text-mined (10):
SMUG1, TP53, DST, EGFR, PDCD1, RPL17, SNCA, ZNF35, SPATA2, RPL17-C18orf32
